sperm end piece
Sus scrofa, Gene Ontology annotations

The short tip of the sperm flagellum, adjacent to the sperm principal piece and furthest from the sperm head, which contains only the axoneme surrounded by the plasma membrane.

Identifier: GO:0097229
Parent terms: is a cellular anatomical structure; part of sperm flagellum
Aspect: cellular component
Evidence codes: IEA electronic annotation

Genes annotated directly: located in, IEA (22):
ACADS, AKAP4, CATSPERE, CCDC34, DCDC2C, DNAH17, DNAH2, DNAH9, DNAJB13, DNALI1, DRC4, FSIP2, MNS1, PACRG, PSMA6, SAXO1, SPACA9, TEKT3, TUBB, TUBB1, TUBB3, TUBB4A
